Organism: Homo sapiens
Source: DisGeNET, all sources
Class: Neoplastic Process

Score 0.3 or more (4):
IDH1, IDH2, PTEN, YAP1

Score below 0.1, mostly text-mined (14):
FOS FOSB ZFP36 ERG ETFA FLT3 LGALS9 LMNA MUC1 SERPINE1 SMO TRBV20OR9-2 NES THSD7A

Disease: Histiocytoid hemangioma
UMLS: C0205788
